# GAUAGAC

Organism: Rattus norvegicus
Source: miEAA, miRBase Seed family mature

microRNAs (1):
rno-miR-463-3p
